Set: tight junction
Species: Homo sapiens
Database: Harmonizome dataset GO Cellular Component Annotations 2023
Description: A cell-cell junction that seals cells together in an epithelium in a way that prevents even small molecules from leaking from one side of the sheet to the other. (Gene Ontology, GO_0070160)
Link: http://amigo.geneontology.org/amigo/term/GO:0070160
Set type: cellular component
Association: gene-cellular component associations from curated gene annotations
Measurement: association by literature curation

Genes (94):
- CLDN18 (claudin 18)
- POPDC1 (popeye domain cAMP effector 1)
- MICALL2 (MICAL like 2)
- LOC100288814
- CLDN16 (claudin 16)
- EPPK1 (epiplakin 1)
- RIGI (RNA sensor RIG-I)
- POF1B (POF1B actin binding protein)
- TGFBR1 (transforming growth factor beta receptor 1)
- FRMD4A (FERM domain containing 4A)
- APC (APC regulator of Wnt signaling pathway)
- TJP2 (tight junction protein 2)
- CXADR (CXADR cell adhesion molecule)
- FRMD4B (FERM domain containing 4B)
- PARD6A (par-6 family cell polarity regulator alpha)
- SIPA1L3 (signal induced proliferation associated 1 like 3)
- CLDN19 (claudin 19)
- YBX3 (Y-box binding protein 3)
- OCLN (occludin)
- ILDR2 (immunoglobulin like domain containing receptor 2)
- VAPA (VAMP associated protein A)
- LSR (lipolysis stimulated lipoprotein receptor)
- CHAF1B (chromatin assembly factor 1 subunit B)
- AMOTL2 (angiomotin like 2)
- UBN1 (ubinuclein 1)
- EPHA2 (EPH receptor A2)
- PRKCI (protein kinase C iota)
- WNK4 (WNK lysine deficient protein kinase 4)
- CLDN5 (claudin 5)
- CLDN15 (claudin 15)
- JAM3 (junctional adhesion molecule 3)
- MAGI2 (membrane associated guanylate kinase, WW and PDZ domain containing 2)
- CLDN20 (claudin 20)
- TJP1 (tight junction protein 1)
- CLDN23 (claudin 23)
- JAM2 (junctional adhesion molecule 2)
- PARD3 (par-3 family cell polarity regulator)
- ECT2 (epithelial cell transforming 2)
- AMOTL1 (angiomotin like 1)
- MPDZ (multiple PDZ domain crumbs cell polarity complex component)
- PARD6G (par-6 family cell polarity regulator gamma)
- MTDH (metadherin)
- FRMPD2 (FERM and PDZ domain containing 2)
- EPCAM (epithelial cell adhesion molecule)
- CLDN2 (claudin 2)
- RAPGEF2 (Rap guanine nucleotide exchange factor 2)
- DLG1 (discs large MAGUK scaffold protein 1)
- CLDN11 (claudin 11)
- CLMP (CXADR like cell adhesion molecule)
- MARVELD3 (MARVEL domain containing 3)
- GJA1 (gap junction protein alpha 1)
- PRKCZ (protein kinase C zeta)
- CLDN3 (claudin 3)
- PATJ (PATJ crumbs cell polarity complex component)
- AOC1 (amine oxidase copper containing 1)
- CLDN22 (claudin 22)
- STRN (striatin)
- JAML (junction adhesion molecule like)
- F11R (F11 receptor)
- AMOT (angiomotin)
- RAP2C (RAP2C, member of RAS oncogene family)
- CLDN17 (claudin 17)
- CYTH1 (cytohesin 1)
- CDH5 (cadherin 5)
- CGN (cingulin)
- IGSF5 (immunoglobulin superfamily member 5)
- CLDN1 (claudin 1)
- CLDN25 (claudin 25)
- CLDN9 (claudin 9)
- ANK3 (ankyrin 3)
- CLDN10 (claudin 10)
- RAP2B (RAP2B, member of RAS oncogene family)
- OCEL1 (occludin/ELL domain containing 1)
- CYTH3 (cytohesin 3)
- CLDN24 (claudin 24)
- RAB13 (RAB13, member RAS oncogene family)
- WNK3 (WNK lysine deficient protein kinase 3)
- ACTB (actin beta)
- USP53 (ubiquitin specific peptidase 53)
- SF3B4 (splicing factor 3b subunit 4)
- CLDN4 (claudin 4)
- MARVELD2 (MARVEL domain containing 2)
- TJP3 (tight junction protein 3)
- CLDN7 (claudin 7)
- CLDN12 (claudin 12)
- SH3BP1 (SH3 domain binding protein 1)
- CLDN6 (claudin 6)
- TBCD (tubulin folding cofactor D)
- SHROOM2 (shroom family member 2)
- ILDR1 (immunoglobulin like domain containing receptor 1)
- CLDN14 (claudin 14)
- CGNL1 (cingulin like 1)
- PARD6B (par-6 family cell polarity regulator beta)
- CLDN8 (claudin 8)
